# erythrocyte development

Organism: Danio rerio
Source: FishEnrichr library Phenotype GeneRIF Predicted zscore
Set type: genes predicted for the term from their co-expression with genes already linked to it

Genes (69):
fgf3 klf17 wnt5b wls dlx3b lum gfi1b tmem88a enpp2 vclb aqp1a.1 amotl2a ak2 net1 tal1 cd2ap flt4 ehd1b ybx1 tmod4 nrarpa ednraa gas6 foxa3 grhl1
gata5 snx5 etsrp ephb4b jupa csf3a akt2 slc26a2 mmp14a csrnp1a itgb3a slc31a1 vdac2 lyve1b cd164 cav1 dusp6 aqp3a itga6b fzd2 itgav ctnna1 mmp2 e2f7 timp2a
mafba fam53b foxc1b efnb2b cnn2 creb3l2 gata6 tspan36 jak2a rap1b gata1a krt8 selenoh tp63 gpc4 foxc1a metap2b tgfb3 boc
